microRNA set: PART1
Species: Homo sapiens
Database: miEAA, NPInter mature

microRNAs (16):
- hsa-miR-378a-3p
- hsa-miR-1200
- hsa-miR-367-3p
- hsa-miR-148b-3p
- hsa-miR-129-5p
- hsa-miR-659-3p
- hsa-miR-155-3p
- hsa-miR-33a-3p
- hsa-miR-448
- hsa-miR-1267
- hsa-miR-221-3p
- hsa-miR-3145-3p
- hsa-miR-892a
- hsa-miR-106a-3p
- hsa-miR-628-3p
- hsa-miR-586
